Organism: Homo sapiens
Source: Gene Ontology annotations
Aspect: biological process
Evidence codes: IEA electronic annotation; ISS sequence or structural similarity

Genes annotated directly (2):
- FUT9 (fucosyltransferase 9): involved in, IEA
- POFUT3 (protein O-fucosyltransferase 3): involved in, ISS; IEA

GO term: neuronal stem cell division
The self-renewing division of a neuronal stem cell.
Identifier: GO:0036445
Synonyms: NSC division
Parent terms: is a somatic stem cell division
